Phenotype: obsolete abnormally edematous head
Species: Xenopus tropicalis
Database: Xenbase phenotype annotations
Identifier: XPO:0115520

Genes whose perturbation gives this phenotype (1):
- skida1 (SKI/DACH domain containing 1): morpholino injection PMID:17112317
